Set: Irregular menstrual cycle
Species: Homo sapiens
Database: Enrichr library PheWeb 2019
Set type: genes mapped to variants associated with a trait
Resource: http://pheweb.sph.umich.edu/

Genes (30):
ABL1 TECRL EPHA7 GRIN2B RP11-426L16.10 TNRC18 PTPRN2 TAMM41 FOXB2 NTMT1 ACSL1 CDH13 KCNJ6 IL1R2 LINC01644 TBC1D22A CSMD1 RP11-389E17.1 LAIR1 NOX3 PERP FGF14 TSPAN11 ANKFN1 NRG3
RHOC RFPL4B TRIQK NXN RP11-62N21.1
